# specification of segmental identity, maxillary segment

Organism: Mus musculus
Source: Gene Ontology annotations
Aspect: biological process
Evidence codes: IMP mutant phenotype

The specification of the characteristic structures of the maxillary segment following establishment of segment boundaries. Identity is considered to be the aggregate of characteristics by which a structure is recognized.

Genes annotated directly (2):
- Ednra (endothelin receptor type A): involved in, IMP PMID:19017795
- Six1 (sine oculis-related homeobox 1): involved in, IMP PMID:28455376

Identifier: GO:0007382
Parent terms: is a specification of segmental identity, head; part of posterior head segmentation
